Organism: Xenopus laevis
Source: Gene Ontology annotations
Aspect: biological process
Evidence codes: IEA electronic annotation

Genes annotated directly (3):
- arc.L (activity-regulated cytoskeleton-associated protein L homeolog): acts upstream of or within, IEA
- btbd9.L (BTB (POZ) domain containing 9 L homeolog): acts upstream of or within, IEA
- btbd9.S (BTB (POZ) domain containing 9 S homeolog): acts upstream of or within, IEA

Further genes annotated to more specific terms (11):
nsmf.L fxr1.L fxr1.S grin2a.L fmr1.L grin1.L slc6a9.L c1h22orf39.L f2r.L fmr1.S nsmf.S

GO term: modulation of chemical synaptic transmission
Any process that modulates the frequency or amplitude of synaptic transmission, the process of communication from a neuron to a target (neuron, muscle, or secretory cell) across a synapse. Amplitude, in this case, refers to the change in postsynaptic membrane potential due to a single instance of synaptic transmission.
Identifier: GO:0050804
Synonyms: regulation of chemical synaptic transmission; regulation of synaptic transmission
Parent terms: is a regulation of trans-synaptic signaling
Regulates: regulates chemical synaptic transmission
Child terms with annotated genes: regulation of neurotransmitter secretion (2); regulation of synaptic plasticity (10); positive regulation of synaptic transmission (2); regulation of synaptic transmission, glutamatergic (2); regulation of synaptic transmission, glycinergic (1)
